Organism: Homo sapiens
Source: miEAA, miRPathDB GO Biological process mature

microRNAs (11):
- hsa-miR-324-3p
- hsa-miR-18a-5p
- hsa-miR-34c-5p
- hsa-miR-205-5p
- hsa-let-7f-2-3p
- hsa-miR-145-5p
- hsa-miR-199a-5p
- hsa-miR-203a-3p
- hsa-miR-200a-3p
- hsa-miR-300
- hsa-miR-143-3p

microRNA set: embryonic cranial skeleton morphogenesis
